Transcription factor: ZBTB22 (zinc finger and BTB domain containing 22)
Species: Homo sapiens
Database: ChEA3 tissue library, circulatory
Content: genes co-expressed with the factor in samples of this tissue

Co-expressed genes (300):
BTBD2, TMEM129, KLHL22, EXOC7, WBP1, INPPL1, SGSM3, RXRB, NR1H2, WDR24, DGCR2, LZTR1, ACTR1B, P3H3, KIAA2013, NEK6, MXD4, NLRX1, VPS26B, MEGF8, ZBTB12, IFT140, CACFD1, TMEM63B, PSKH1,
ALG12, B4GALT7, RNF123, KLC4, GPR108, TRMT2A, COMT, ZNF513, MOGS, CHPF2, ZBTB7B, NISCH, NUCB1, PPP6R2, DEXI, TRIM3, STK16, EHMT2, ARAP1, ABHD17A, YIPF2, PPM1M, SLC38A10, PLD3, FKBP8,
AP2A1, LLGL1, CUL7, RFNG, FAAP100, DVL2, SLC33A2, PTDSS2, USP20, ZBTB45, PNPLA6, PEX6, PPP1R9B, EVI5L, P3H4, VILL, LZTS2, ABCD1, OGFOD2, TMEM250, CDIPT, B4GAT1, EVA1B, FAM234A, SCRN2,
KEAP1, TBC1D9B, ZER1, TYK2, EEF2, CLSTN1, LEMD2, ZDHHC1, MAN2B1, CD151, ZSWIM8, WDR6, PFKL, CPLANE2, NAGLU, CRAT, PPP1R37, CRELD1, PACS2, PRMT2, CORO1B, ATG9A, APBB1, SLC25A6, GIPC1,
ANO8, WDTC1, UNC45A, MCRIP1, NME3, DLG4, B3GALT6, ST3GAL3, SLC12A4, ZNF76, SNPH, FASTK, PIP4K2B, THTPA, IRF2BP1, IL17RC, RP11-162P23.2, TAB1, ZNF524, TMEM121, TMEM115, LDB1, LRP5, ZNF687, DDOST,
MPND, DGKQ, NAXD, FBXO10, SHARPIN, SKIC2, OPRL1, ZNF775, SGSM2, MIB2, TMEM150A, PRKCSH, SHISA4, SPATA20, ZBTB17, NFATC4, ZFTRAF1, NEURL4, DOLK, PHLDA3, TTLL1, PGLS, DNAL4, MVB12A, TSPAN9,
MED16, FBXL19, ABHD8, DYRK1B, SPPL2B, NR2F6, DAPK3, CABIN1, USP21, THRA, PTOV1, ORAI3, COPE, EDEM2, LAMB2, PHETA2, ABHD16A, MINK1, OSBPL5, SNX17, MAN1B1, SLC25A11, NADSYN1, STX10, FZR1,
TMEM25, PCED1A, QARS, CYB5D2, PIP5K1C, ZNF768, DNAJC4, CPSF1, TMEM161A, SEMA4G, ZNF358, ZNF219, CCDC61, MST1, SMARCD2, SLC39A13, CLCN7, MUS81, CACNB3, CUEDC2, MYL6B, YIPF3, ACAP3, TMEM234, AMDHD2,
PAOX, OS9, ZNF771, DHPS, TSC2, ABCF3, PBXIP1, UBTD1, PI4KB, RING1, RNF187, JMJD7, IVD, NPEPL1, LMAN2, MAPK7, LRP10, TBC1D22A, VPS9D1, HS1BP3, PPP4C, MTCL1, ADAMTS13, PGAP6, TCIRG1,
ZFYVE1, C14orf93, HDAC11, MPG, TMEM240, POLL, SSR4P1, TMEM94, PPP1R26, CD99L2, GORASP1, MAP2K2, TRIOBP, GNA11, EGLN2, GPS1, BCKDK, CAMK2G, ZNF646, DHRS4, STRIP1, TOLLIP, UNC119, NHLRC4, PELI3,
ANAPC2, P4HTM, GPR162, PPOX, PLXNB2, MGAT4B, LRRC75B, RABGGTA, MAP3K10, ZNF428, CNOT12, CHADL, BBC3, AKAP8L, CALHM2, TMEM79, WFS1, PEX10, NPRL2, CHST14, NCKAP5L, STX5, CCDC102A, GPSM1, TCEA2,
RP13-128O4.3, NFKBIL1, STARD3, PLEKHG5, HACL2, KCTD17, GAA, ATXN7L3, PCNX3, METTL25B, GHDC, ZNF282, VPS18, C16orf86, ZNF446, CERS1, GPR153, FBXL9P, DCTN1, DALRD3, PWWP2B, HPS6, HSD17B8, ST6GALNAC6, GALK1
